telomeric D-loop disassembly
Xenopus tropicalis, Gene Ontology annotations

A telomere loop disassembly process that results in the disassembly of telomeric D-loops. A telomeric D-loop is a three-stranded DNA displacement loop that forms at the site where the telomeric 3' single-stranded DNA overhang (formed of the repeat sequence TTAGGG in mammals) is tucked back inside the double-stranded component of telomeric DNA molecule, thus forming a t-loop or telomeric-loop and protecting the chromosome terminus.

Identifier: GO:0061820
Parent terms: is a telomeric loop disassembly
Aspect: biological process
Evidence codes: IBA biological aspect of ancestor

Genes annotated directly (1):
- terf2 (telomeric repeat binding factor 2): involved in, IBA
